Cystic angiomatosis of bone
Homo sapiens, Human Phenotype Ontology gene annotations

Disseminated multifocal hemangiomatous or lymphangiomatous lesions of the skeleton. The lesions are lytic, well-defined, round or oval lesions within the medullary cavity, and they have an intact cortex, and manifest variable peripheral sclerosis and may exhibit endosteal scalloping.

Identifier: HP:0002833
Synonyms: Lytic cystic lesions in appendicular bones
Parent terms: is a Bone cyst

Genes with this phenotype in their diseases (2):
- AGPAT2 (1-acylglycerol-3-phosphate O-acyltransferase 2): congenital generalized lipodystrophy type 1 (OMIM:608594)
- BSCL2 (BSCL2 lipid droplet biogenesis associated, seipin): congenital generalized lipodystrophy type 2 (OMIM:269700)
